# Vaccinia virus Ankara 54.4k ankyrin repeat protein f1

Organism: Homo sapiens
Source: Enrichr library Virus-Host PPI P-HIPSTer 2020
Set type: human proteins that interact, or are predicted to interact, with a virus or viral protein
Resource: http://phipster.org/

Genes (401):
CDC42BPG, CASP7, ANKRD36C, PAK1, CASP4, KANK4, ANKRD24, CCDC144A, TUBA1A, KANK2, ANKS1A, CSNK1D, CHUK, ASB9, ANKRD34B, MAPK13, CASKIN2, ESPN, NOTCH4, HSPA4, SHANK1, GRK2, ANKZF1, RPS6KA4, ANKRD62,
SRC, ANKRD30B, CSNK1E, ASB10, TUBB8, ANKRD17, UBD, UBC, TRPC7, ANKRD37, NOTCH1, POTEC, ASZ1, LIMS2, ANKMY1, ERBB2, ANKRD50, SRPK2, ANKRD29, CILK1, STAT3, NFKBIB, ANKRD18A, RIPK4, OSBPL1A,
ANKRD66, SOWAHC, TANC1, CAMTA2, AGAP1, LRRK2, ANKDD1A, AGAP3, PRICKLE1, NEK10, ANKRD39, GRB2, DCLK3, GIT1, PXN, EP300, ANKRD28, PLK4, ANKMY2, CLPB, AGAP6, ASB11, ESPNL, ANKRD53, ERBB3,
ANKRD1, ANKRD42, ACAP2, ANK3, A8MYG8, TUBB2A, ANKRD10, TUBB2B, FEM1B, SBK2, APP, ACBD6, RELA, NUDT12, AGAP4, POTEH, PLS3, OSTF1, POTEF, ANKRD63, PPP1R12A, ANKRD20A5P, HACE1, ASB4, ANKRD22,
ANKRD55, ZNF185, ANKRD13B, ANKRD36B, ANKRD26P1, PPP1R12C, TUBB4B, ASB14, SMAP2, FEM1C, ANKRD7, ANK1, MAP3K10, CDK2, CSNK1A1, MAP3K1, NOTCH3, PRKACG, A8MQB9, AGAP11, POTEA, ANKS3, HSP90AA1, ANKRD26, MAPK14,
POTEJ, TRPC4, TNKS, CTTNBP2, STK24, PRKCD, ANKRD20A2P, PRKACA, MIB1, CDKN2A, NOTCH2, PPP1CC, DZANK1, KANK3, ANKEF1, ANKRD35, ASB16, ASB2, ANKRD20A4P, POTEE, ANKRD46, MELK, MIB2, SUMO2, POTED,
NFKB2, PPP1R16B, ANKRD20A3P, KANK1, ANKRD20A1, ASB5, MAP2K3, PNCK, MAPK1, ANKRA2, ANKIB1, ANKRD34C, PPP1R13B, ANKRD60, CDK11B, RPS6KL1, ANKRD36, MAP3K6, ANKRD11, ANKRD20A8P, ASB12, GSK3B, ANKS6, CLIP4, PLA2G6,
NFATC3, PRKY, Q5T2P9, ASB13, DDR2, TNNI3K, TRPV5, PIM3, POTEB2, ANKRD40, ANKRD18B, RPS3, TUBB4A, ANKRD19P, CDK4, TRPA1, BCL3, ABTB2, DGKZ, PLK3, GABPB1, POTEI, PPP1CA, MAP2K7, ADAP1,
PDPK2P, ASB18, SOWAHB, MAST1, FN1, TUBA1C, MAST4, PHKG1, ANKRD12, TP53, ABTB3, TRPC1, TRPV2, ANKS4B, ASB6, Q5SRD3, NFKBID, IKBKB, ASB3, HECTD1, RPS6KA1, ANKRD16, ASAP1, GPANK1, MAPK8,
CDKN2B, YWHAE, ANKRD6, STK31, KIDINS220, ANKRD30BL, EGFR, PRKG2, DAPK3, PRKCH, PSMC1, ANKRD23, RAB23, ANKRD30A, ANKLE1, POTEB, POTEG, AGAP7P, TTBK1, ASPG, CCDC87, MSN, ERBB4, KRIT1, PRKAA1,
ANKRD13C, PPP1R16A, TRPC5, ANKRD54, BARD1, NFKB1, ASB1, CASP2, IBTK, CDK1, NRARP, TRPC6, EHMT1, REL, MAPK10, ANK2, ANKAR, PHKG2, ANKLE2, GIT2, SNCAIP, PLK1, ANKFY1, TRANK1, ANKRD2,
TANC2, PSMD10, PPP1R27, PSKH1, PIM2, TUBA1B, SKP1, ABTB1, FANK1, MAPK3, BCOR, CASP8, ANKRD61, NFKBIZ, ASAP2, ANKRD34A, LRRK1, STK25, NFATC1, ANKRD33, GRK1, GLS, ZDHHC17, HSP90AB1, TUBB,
UACA, CLIP3, DAPK1, HIPK4, NFKBIA, DCLK1, PLK2, STX2, MPHOSPH8, PRKX, RAI14, RBPJ, CSNK2A1, ANKRD31, BANK1, NFKBIE, MINK1, ANKRD33B, DGKI, TRIM28, BRCA1, CAMTA1, CASKIN1, ASB15, RELB,
GRK5, ANKHD1, ARAP1, ACAP3, PAK2, FEM1A, MYO3B, MAP4K1, NIM1K, CDKN2D, BAG3, AGAP5, ANKRD44, ANKRD9, CASP9, GLS2, ANKRD27, ANKDD1B, CAMKK1, STAT1, PRKCA, ACAP1, MYO16, ANKRD65, LATS1,
MATK, TUBB3, TNKS2, RSKR, NFAT5, ZDHHC13, CDKN2C, CTNNB1, ASB7, PRKACB, ANKK1, HSPA8, AGAP2, PAK3, ILK, TUBB6, PRKCI, KDM1A, ANKRD45, ANKRD49, PPP2CA, GABPB2, EHMT2, CDK11A, PRKG1,
PRICKLE2, SLF1, MTPN, TONSL, CDK6, AURKA, PPP1R12B, CASP3, ANKS1B, SOWAHD, CDK20, CASP14, SIK1, PPP1CB, RAD23B, INVS, AURKC, POTEM, BCORL1, ASB8, TEX14, USH1G, CDKL1, AKT1, ANKRD52,
RNASEL
